Transcription factor: ESR1 (estrogen receptor 1)
Species: Homo sapiens
Database: ChEA3, ReMap ChIP-seq library
Content: genes near the strongest ChIP-seq peaks of the factor, merged over experiments

Putative targets (1454):
RNU6-450P, ZMYND8, MIR21, RNA5SP84, MIR4429, KRT19, KRT15, MIR4505, RNU7-14P, MIR6510, CXXC5-AS1, MIR5093, CXXC5, MIR4669, NHERF1, MIR3615, BCAS4, RN7SL215P, GRHL2, ZNF217, RNU7-195P, NAT9, SLC38A12, KRT13, RARA,
TFF1, HES1, TBX2, PARD6B, XBP1, STK11, SBNO2, TBX2-AS1, LINC02875, THSD4, KRT18, MIDEAS, KRT8, MIR1204, IRF2BPL, PVT1, RIPOR3, BFSP2-AS1, RNU6-497P, SLC25A25, NAIF1, RNU6-563P, MIR6811, MIR4450, MLPH,
LINC00311, RNU2-13P, BCL3, SIAH2-AS1, ARRB1, GPR37L1, RNA5SP85, LINC00963, SIAH2, EEIG1, MIR4692, SYT8, LINC00592, LINC02874, NCOA3, CCR7, MIR4654, LINC02288, LINC01754, NEAT1, SDC4, CA12, HSPB1, RNA5SP429, MIR326,
LINC02568, LINC02038, CT62, ARHGEF10L, TFF2, PIM3, C6orf132, TMPRSS3, MIR1208, RHOD, ARAP1, TTC6, FOXA1, MIR6821, STARD10, ERLNC1, FRMD8, CDH1, RARA-AS1, TSKU, FOS, PAK4, SLC6A6, RNU6-993P, SLC25A45,
KRT7, MIR3616, BMP7, DOK7, BCAS1, KRT80, MT-ND3, MT-TG, MT-TR, MT-ND4L, MT-ND4, MT-CO3, CALML5, ANXA9, MT-ATP6, MT-ATP8, MT-TK, MT-TH, MT-TS2, MT-TL2, MT-ND5, MT-CO2, MT-TD, MT-TS1, LINC00974,
MT-CO1, MT-TY, MT-TC, MT-TN, MT-TA, MT-TW, MT-ND2, MT-TM, MT-TQ, MT-TI, ESR1, LINC01270, MT-ND1, MT-TL1, ELF3-AS1, TOB1-AS1, MIR4756, TOB1, CD22, MT-ND6, MT-TE, MT-CYB, KDM4B, IL24, PITPNM2-AS1,
TTC39A-AS1, PIEZO1, MT-RNR2, MT-TV, ETNK2, CFAP418-AS1, LINC01298, MT-TT, MT-TP, SPINK4, SEMA3C, CTSD, CALML3, TNNI2, LINC00111, MESP2, MSMB, TPRN, MT-RNR1, MT-TF, RNU1-108P, CRIP2, MIR8085, N4BP3, LINC00885,
LINC01629, DPM2, FOXN1, TMEM203, NDOR1, RNF223, CALML3-AS1, MINDY1, PRUNE1, LINC01978, LINC02067, CERS2, COL18A1-AS2, P2RY2, MIR6827, JUP, IP6K3, SYS1, ELF3, TNS3, PELATON, LMAN1L, CLMB, COL18A1, RHOB,
RNA5SP124, MIR135A2, MARCHF10, LINC01979, MIR548AM, PREX1, UPK2, MIR661, BCL9L, ABHD11, C19orf33, SYS1-DBNDD2, RN7SL356P, LINC01977, MIR4686, SSNA1, UBASH3A, TH, ANAPC2, UBE2I, DNAJC5B, MIR4648, GASAL1, MIR3150BHG, MIR3150B,
MIR6822, MIR4492, ZBTB40, CELSR2, MIR151B, MIR342, MIR6775, CACNG4, C1QTNF6, COL18A1-AS1, KRT7-AS, RN7SL636P, TBX4, BICDL3P, SPDEF, EPS15L1, LRATD2, RN7SL381P, TUBD1, EGOT, RPS6KB1, LINC02099, LINC00589, EFNA1, RNU6-1336P,
SULT2B1, CYB561, BMP7-AS1, RN7SL265P, CPLX3, MIR23A, PCAT1, MIR27A, CIRBP, MIR24-2, CUEDC1, KRT86, SLC35F6, LINC01714, CENPA, KRT36, MIR5694, PIP5KL1, WWC3, MIR5691, MRPS23, NKILA, SNORA11B, CCND1, MIDN,
LINC00160, RN7SL688P, ANKRD2, TJP3, RNF208, RNU7-54P, MALAT1, CASTOR1, EPB41L1, MIR612, LINC02130, SLC50A1, BLOC1S4, RNU1-52P, PKP4-AS1, PMEPA1, LAMA5, EMP2, PPP4C, AMOTL2, CBX4, CBR3-AS1, SULF2, ASB13, SNORD83B,
SCAANT1, ACBD4, CAPN2, RNU6-1324P, A4GALT, HOXC10, CRIP1, CSRNP1, MAB21L4, PLCD3, SEMA4B, MIR3936HG, NANOS3, HOXC-AS3, CYSRT1, MRFAP1L1, SLC22A5, RNU6-1248P, PEDS1-UBE2V1, PEDS1, S100P, MIR6740, RN7SL30P, RN7SL743P, RNVU1-34,
LINC02481, MIR4513, LINC01271, PLA2G6, MESP1, TNK2-AS1, MIR4714, SDC1, PGCKA1, RN7SL346P, ABHD16B, LINC01605, ABAT, TSPAN15, SNORD83A, NCOA4, NHERF2, MYEOV, RET, GREB1, TNK2, RNF224, HOTAIR, PRKCD, YIF1B,
INPP5A, DPM3, TPD52L2, ALDOA, OSGIN1, RASEF, LINC02139, PLEC, RNU1-7P, BHLHE40-AS1, ABHD17C, MIR101-2, DEGS2, NDST1-AS1, HOXC6, HDAC11-AS1, ID1, HDAC11, MBOAT1, GUCA1A, AGR3, NDST1, MAFF, HOXC11, SERPINA3,
BHLHE40, ATP5F1D, RPS21, IL20, ZMYND11, RN7SL219P, AMZ1, MIR196A2, LINC00887, MIR33B, MIR6777, EDN2, NAV2-AS2, KCNK6, INS, DNASE1L2, NIBAN2, IL2RB, INS-IGF2, ATG16L2, LFNG, NDUFS8, MGAT3-AS1, LTBR, ARL8A,
PTGES, MIR3193, SNORA70E, TBX6, NR2F6, KEAP1, SYT12, EHF, CARINH, TFAP2C, MIR4472-2, NPW, ZNF598, RNU6-384P, TEDC1, MAG, LINC01220, MAFK, FASN, ADORA1, MAPKAPK3, SLC34A3, AHCY, ARHGAP35, LINC02289,
BACH1-AS1, CCDC85C, MIR7113, LINC01426, MIR3614, OSBPL9, SLC16A5, WDR90, ZBTB7B, CISH, LINC01273, STX1A, COMTD1, PLA2G15, SNORD43, SLC2A1, SLC2A1-DT, LINC01348, HOXC9, PGLYRP2, HOGA1, TRAF4, AP2S1, REN, MIR4691,
VPS37C, CFAP276, E4F1, LLGL2, ELAPOR1, RASAL3, MYOG, HR, PDZK1, RAB40C, LAMA5-AS1, ESRP2, C20orf181, MIR3936, CBARP, ALDH3B1, WWC3-AS1, RASSF3, CIRBP-AS1, SCNN1A, TNRC18, METTL27, RHOT2, MIR95, CABLES2,
RPL3, CSK, GATA3, WWC1, C6orf141, GATA3-AS1, CLDN6, SOX3, HOXC-AS2, TMEM184A, THOC6, CYP24A1, RMND5B, HCFC1R1, TNFRSF12A, BCR, HEXIM1, ANKRD13D, MED13L, RN7SKP289, RHBDL1, LPCAT1, LINC01303, RN7SL277P, GRK2,
ZBTB7A, HM13-AS1, PIP5K1C, B4GALT1-AS1, PGS1, STUB1, IFITM10, RN7SL391P, YPEL3, B3GNT6, B4GALT1, MIR6784, LINC02457, RNU6-880P, PRSS27, CAPN8, PADI3, LINC01165, SLC7A5, LINC00316, FAM234B, MIR6787, CLDN9, MIR1469, KCNK15,
APOC3, APOA1-AS, KCNK15-AS1, CCN5, TM7SF2, RNU1-133P, LINC00511, ELOVL2, RHOBTB3, DSCAM-AS1, JMJD8, TMEM210, LINC02373, CCDC187, MCRIP2, MIR6882, RNA5SP45, TNFRSF1A, METTL26, MDM2, CAPN9, MIR5684, LINC01948, UMODL1, LINC01522,
ANPEP, LINC01639, JUNB, HOXC-AS1, MIR548A2, PAXX, ECI1, CD160, CROCC2, S100G, FKBP4, MIR181C, PFDN4, IER5L, ELOVL2-AS1, TCIRG1, MIR548C, CLIC3, RNA5SP200, ABHD2, TLCD1, RNU6-813P, MIR181D, CAP2, SEMA3B,
SEMA3F, SEMA3B-AS1, CA4, RNU6-380P, RNU6-884P, APOA1, ZNHIT2, FREM2, CANT1, CIPC, LINC01523, MIR6773, RNU4ATAC15P, HGFAC, MIR5188, LINC02358, ULK3, HS6ST1, UBC, KRTCAP2, TRIM46, SLC16A3, MYOF, CDC6, REEP4,
KIAA0232, TMSB4X, GET4, SLC16A6, SEMA3F-AS1, CEACAM16, MICOS10, NBL1, RNU6-929P, MICOS10-NBL1, P3H4, HAAO, MGP, DRAIC, FKBP10, LCNL1, SLC26A1, LINC02870, WDR24, MIR4729, SSTR5, SSTR5-AS1, NUDT18, HSPB8, PPIF,
RNU6-145P, RAB11FIP1, MIR6076, UNC93B1, NEK8, SSH3, CBLC, DRC10, MIR6872, DPP9, TPCN1, BACH1-IT2, CPN2, MRPL49, LRTM2, MIR4725, MIR6754, MIR365B, SEMA4C, GPR137, MCF2L-AS1, FAU, TFAP2A, RNU7-164P, WFIKKN1,
ARFGEF2, LRRC26, MYO15B, RNU6-1306P, SLC7A6, METRN, PRSS23, ABALON, RBBP8NL, PTTG1IP, PTGDS, ATP13A3, UQCC2, PRSS22, LSP1, S100A10, PLEKHF2, RN7SL704P, TEX14, RNF139-DT, MIR4284, RNF139, APOA4, CHCT1, RNU6-739P,
LINC01503, SNX24, TLE1, FBXL16, FBRSL1, MAPK13, RNU6-927P, RAD51C, LINC02692, BATF, STN1, NHLRC4, PIGQ, C10orf62, GATA5, SRRM2, CEBPB, ABCC5-AS1, CBX8, NORAD, SLC1A5, SRRM2-AS1, BICDL2, PRLR, CEBPB-AS1,
SLC29A1, HID1, LENEP, MYZAP, NR2F2-AS1, GCOM1, LTO1, RN7SL237P, CDC42BPG, RN7SKP17, BAD, ITGB2-AS1, MIR3621, MIR5580, TBC1D10A, RNU6-1051P, MTSS2, TLCD3B, SSTR3, HID1-AS1, BFSP1, HOXB1, FAM174C, LINC02292, KLK13,
LINC02482, ECH1, BRWD1, MLXIP, LMCD1, GPD1L, DSTN, GADD45B, SPATA9, CD180, DHRS3, TTC39A, MIR7109, TMEM229B, SREBF1, LINC01213, ARHGEF18, PLEKHH1, RTEL1-TNFRSF6B, FXYD3, LINC01359, AKT1, ACSS1, ANTKMT, MIR378H,
RTEL1, ST6GALNAC4, NXNL2, STMN3, MIR190B, MIR324, ALS2CL, CHPT1, FBXO32, ASIC3, MTUS1, DDIT4, ARPIN, MIR554, BRWD1-AS1, SNORD4B, ARPIN-AP3S2, CDR2L, ART4, HSP90AB1, TSEN54, TSC2, AXIN1, QSOX1, MIR6792,
TPM3, MRPS18A, PRR15L, PGP, DOP1B, NR2F2, LINC01742, KRT24, SNORD42A, AMBP, SMAD7, KLF10, LRIG1, NADSYN1, TUFT1, UPK3A, RHOH, DHCR7, RN7SL236P, ATP8B1, SMCR5, ASPRV1, NTHL1, MAL, FHL2,
CASKIN2, GDF15, CLMN, SARS1, BRIP1, RNU6ATAC7P, RNU6-1158P, LINC01485, LTBP3, DDIT4-AS1, MUC1, CCDC117, RN7SL706P, MYB, SLCO4A1, MIR6887, SLC4A2, MAT2A, WFIKKN2, ELOB, BRWD1-AS2, TFAP2A-AS1, HEXIM2, BCAR1, HILPDA,
SCYL1, DLG4, RNA5SP105, SNORD4A, CSRP1, TMEM63C, PABPC1, S1PR5, BRAT1, CDK5, RFT1, LINC00886, RNU6-961P, NBEAL2, SPNS2, PSMG3-AS1, MYMX, ZSWIM6, PRSS33, PPP1R37, KCNK4, LINC00482, FOSL2, ABLIM3, C1QTNF1,
RNA5SP321, LINC02913, ZG16B, LOXL1, TOR2A, LINC02004, XAB2, DVL2, MACC1, PET100, PLAAT3, RN7SKP155, UNC119, IMPDH1, TMEM270, RN7SL121P, BCL2L1, ZNF703, RAI1-AS1, LSMEM2, RN7SKP69, KCTD21-AS1, SCARB1, RN7SL140P, TSPAN1,
TLE3, PRDX2, FCMR, USP31, LOXL1-AS1, ZBTB42, PKP1, SYNGR3, GINS2, ALG8, RNU6-958P, SNCG, DSP, DPEP3, LINC01975, MIR6751, HAR1A, MIR4296, NFIC, HAR1B, PSMG3, GEMIN7-AS1, RNY1P14, SHANK2, AGXT,
FBP1, HAGHL, CCDC78, DNAJC17, HMGCS2, ZFYVE19, RN7SL445P, ITPRIPL2, ATP2A3, CPT1A, SH3BP2, LINC02324, SCOC, LINC00964, KRT85, MIR92B, DCST2, CALR3, HOXC8, DCST1, MIR6829, CDT1, CDC42EP1, C19orf44, RN7SL563P,
MIR5094, BRICD5, LINC00479, PPP1R14D, PCP2, USP32, UBE2V1, LMNA, IDUA, MCFD2, WWP1, PHF23, RNU6-446P, RAPGEF1, LINC01762, DGKQ, NBPF1, MEX3A, STC2, HM13, HK2, PIP, ABCC5, EHD4-AS1, PRR35,
ACADVL, C20orf144, BMP4, SPIRE2, DNPEP, BABAM1, IGFBP4, ABCB8, SNORD42B, RNU6-710P, ITGB2, ATP9A, TMEM250, GPSM1, MIR3189, RETREG1, TUBB4B, ACTL10, RHO, RNU7-138P, FGFR3, COL2A1, LINC00112, CYP4F22, CATSPERZ,
ADIRF, MIR190A, TASOR2, KIF12, PTRH1, MIR193A, DLGAP1-AS1, SLC12A4, HAMP, PI4KA, EIF4B, DLGAP1-AS2, TACR2, ZNF552, ST8SIA6, JRK, TYW2, SCARNA2, ANXA2, LINC01311, MIR6753, KLK14, MIR6075, HOXC12, LINC01999,
MAGI1-IT1, CCDC12, EDN1, SNAP29, ZBTB46, SLC29A3, MYO18A, AHNAK, RDX, TWF2, RNA5SP44, DUS2, GABARAP, STXBP2, RAB36, P2RX4, MYB-AS1, GPRC5A, C2CD2, EPIST, TMEM105, MIR6732, BAG3, SLC48A1, MIEF1,
PTPRH, SLC25A1, CFAP99, DUSP16, MMRN2, FLAD1, RAD9A, PWWP2B, RPL23A, CDCA4, ZFYVE28, ABCA3, NECAB3, ZNRD2-DT, ZNRD2, LINC00173, SNHG25, RSPH14, FANCA, WIPI1, SNORD104, MIR320B1, ITCH, ARMC7, IGSF3,
SNORA50C, GFER, ADCY9, NOXO1, LINC02908, RNU6-742P, CCDC57, CGN, KRABD1, SPATS2L, NUAK2, HS1BP3-IT1, MIR3155A, SNORA3C, IDH2, AQP3, IDH2-DT, LINC02057, COLCA1, TAGLN2, SYVN1, IKBKG, ESRRA, FILIP1L, RHOF,
S100A16, UNKL, KAT6B, SACK1A, SPTSSB, TANK, RAI1, ATP13A3-DT, C1QTNF1-AS1, CRACR2B, NECTIN2, GRINA, IQCE, VGLL4, ERN1, HPN-AS1, GALK1, ABCA2, CCDC88C, SLC11A2, TRAF3IP2, FAM89B, MIR645, MGAT3, GHRH,
DGKZ, SLC13A2, RNU7-111P, SLC33A2, SAE1, HSH2D, P2RY6, AGAP11, PLA2G4E, SKIL, MIR4688, RAB25, YPEL2, PITX1, LINC01089, ULK1, LINC01431, LINC00297, PNPLA2, FAM9C, LINC02533, LINC01353, FGFRL1, RNU6ATAC41P, MMP25,
PLEKHG6, NQO1, ADGRG1, RAB34, CIB3, METTL25B, NCMAP, ISG20L2, TLR9, ZC3H4, EZR, PEMT, GPT, TNNT2, KLF9, MYBBP1A, ATG9B, RN7SL44P, MRPL24, MIR7705, OCEL1, SNORD68, RPL13, PKD2L2, SETD1B,
TMEM268, EZR-AS1, CDK5RAP3, PSRC1, VDR, GGT6, MIR1302-5, ADIRF-AS1, UQCC4, CNOT8, WBP2, ASS1, RN7SL709P, XXYLT1-AS1, SNORA59A, LINC00322, PITX1-AS1, TBC1D16, DIPK1B, CD151, RNU6-1138P, MIR149, LAMTOR2, TRIM25, ATRIP,
CCDC40, RAB31, RNASEH2A, SCARNA6, MAPKAPK2, RNU6-227P, ZFP36, BNIPL, CRABP2, PSCA, CCDC51, TMA7, PLXNB2, MIEN1, ST6GALNAC1, MIR4738, RALB, MIR4647, IMP3, UNK, ZNF587B, RAB20, RPS3, AMN1, GRB7,
GLRX5, LONP2, ACE, SPTBN4, RAB8A, TMEM109, OSM, LURAP1L, PRSS21, BLVRB, SCARNA13, MIRLET7BHG, UBQLN4, SIDT2, MIR635, PRR34-AS1, LINC00184, MYOT, PPM1M, PRR34, MIR4530, BRF2, TGIF2-RAB5IF, AP3S2, RPLP1,
CRKL, FUT7, ODC1, PDGFB, LCN12, ID3, NCOR2, RNU6-1149P, LINC00940, MIR4258, SUSD3, MPRIP-AS1, MT1M, C18orf15, ACKR2, SLC35C1, AGPAT2, ZC3H12A, UMODL1-AS1, SH3TC1, S100A14, DNMBP, ABCC3, EHBP1L1, LGI1,
RPS10P7, LITATS1, UNC5A, C1QTNF8, HIGD1A, NXT1, ANKRD39, ME3, TRIM47, RAPGEF3, MAPK8, SNORD15A, LDLRAD4-AS1, LRRC25, ATP6V1G1, SNX33, ZFAT, CKS1B, ABCC11, ZNF503-AS1, ANKRD23, RNU6-1281P, SHC1, RNA5SP101, PRCC,
TMEM185B, NFKBIA, GABRP, B3GNT3, PTGFRN, SYNJ2-IT1, RNU6-1273P, CHST8, H3-3B, AP3D1, DOT1L, RN7SKP78, IPPK, PUM2, ELP5, GPER1, RN7SL828P, NCCRP1, MT1E, ERMP1, KIAA0087, PDCD4, SNHG10, BTG2-DT, SOCS3,
BTG2, ARHGAP40, TBKBP1, CDK3, CRISPLD2, MIR4728, MIR5581, MT1A, FXYD4, MAX, SLC7A13, PRPF19, PADI4, RNU6-1140P, CCL28, GAMT, PPRC1, TRERNA1, TFF3, BRF1, TGIF2, AKAP1, CTDNEP1, LEKR1, SNORA80B,
DLGAP4-AS1, UNC13D, JAK1, PLXNB1, MANBAL, CERS6, RN7SL672P, SNORA52, ACTN1, SCARNA5, RNU6-1209P, VDAC1, GRAMD2A, JPT2, CD9, RNU6-1092P, RNU2-14P, RN7SL737P, FAXDC2, MIR548H2, GZF1, NOP14-AS1, SLC75A1, MIR1251, RN7SL12P,
LDHD, PRKAG2-AS1, EML1, RNA5SP327, MIR4491, RNU6-609P, ARHGAP24, XRCC3, ATXN1, CLDN3, LDB1, PRKAG2, PDCD4-AS1, ZFYVE21, CYP1B1-AS1, OTUD7B, ACTN1-DT, RNU2-11P, TMCC1, KRT83, ARPC1B, PGF, TMCC1-DT, RN7SL342P, IER2,
MIR2278, TTC16, ITGB5-AS1, STX10, RNU6-1176P, BAIAP3, SNX31, PIDD1, CLDN4, GP1BB, LINC00572, RPLP2, RAD23B, PPFIA1, RN7SL170P, RN7SKP180, PLCB3, RN7SL734P, SMOX, E2F2, PNMA1, MPPED1, PRLH, RNU6-758P, HOXC4,
ZKSCAN1, NR1D1, CIMIP5, RNU6-126P, JARID2, LINC02912, CIAO3, LINC02028, KCTD6, HOXB-AS1, SNORD15B, SRSF10, GORASP1, ZNF385A, MXD3, RECQL4, SNORD1A, KCNMA1-AS3, CITED2, SNORD1B, ZDHHC7, TMPRSS2, ISG20, LRRC14, MIR4298,
H1-8, PGAP3, RN7SL811P, DPEP2, HNRNPL, RNU6-468P, TRIM14, IRF2BP2, MIR5196, DAZAP1, CIB2, CFAP141, SNORD1C, IDH3A, TENT5C, LGALS2, MARK4, DEGS1, USP3, PPM1D, SNHG16, LINC01291, GEMIN7, SEC14L5, RPEL1,
JARID2-AS1, TMEM132A, PLEKHG2, IER5
